Disease: Autistic Disorder
Species: Homo sapiens
Database: DisGeNET, all sources
UMLS: C0004352
Class: Mental or Behavioral Dysfunction

Score 0.3 or more (261):
NRXN1, CHD8, TBR1, PAX6, SHANK1, FMR1, MAOA, MECP2, PTEN, UBE3A, ADNP, CNTNAP2, NLGN3, NLGN4X, SHANK3, IL1RAPL1, TMLHE, CACNA1C, TSC2, KDM5C, ADSL, CHRNA7, COMT, GRIN2B, SYNGAP1,
PTCHD1, MACROD2, IFNG, CSDE1, JMJD1C, NTRK2, SNRPN, NSD1, AVP, BDNF, DHCR7, DPYD, EN2, GABRB3, MET, MTHFR, OXTR, RELN, SLC6A4, SLC25A12, TAF1C, BRSK2, RBFOX1, FOXP2, AVPR1A,
HOXA1, IL6, GRIK2, DISC1, ITGB3, PRKN, WNT2, GAD1, GLO1, HTR2A, NLGN1, HLA-DRB1, NF1, NOS2, NRCAM, DOCK4, NBEA, CADPS2, ADA, AR, ASMT, LEP, POMC, MAPK3, SEMA5A,
SHANK2, AHI1, ATP10A, TPH2, CNTN4, BCL2, DAB1, DRD3, GABRA4, GABRA5, GABRB1, ITGA4, LAMB1, OXT, PRKCB, SCT, TSC1, ST8SIA2, NRP2, NRXN3, MAGEL2, IMMP2L, C4B, DLX2, DRD1,
EGF, EIF4E, HRAS, IGF1, IL10, MARK1, MEF2C, SERPINE1, PIK3CG, PON1, PRL, PTGS2, RPL10, STX1A, DLGAP2, NRXN2, SND1, STK39, TBL1XR1, AGAP1, DIPK2A, SLC9A9, ABAT, ASIC2, ADRB2,
APC, AQP4, CDH9, CDH10, CHRNA4, CHRNB2, CP, CYP19A1, ACE, DHFR, DLX1, EGR2, EXT1, GABBR1, GJA1, GPX1, GRIA1, GRIN2A, GRM8, GSTM1, HDLBP, HLA-A, HOXD11, HTR3A, HTR5A,
IL4, IL5, KCND2, LASP1, MAOB, MIF, MYO1D, NPAS2, PDE4A, PDE4B, PECAM1, PER1, PITX1, PLA2G4A, ROBO1, ROBO2, RORA, SLC1A3, SLC19A1, TDO2, TNFRSF1B, UBE2H, VIP, VLDLR, TRRAP,
CACNA1H, GABBR2, FARP2, KDM5B, ZMYND11, RIMS1, VWA8, PASK, CADM1, SEZ6L2, STXBP6, SNTG2, ROBO4, PCDH10, ROBO3, DIXDC1, CSMD3, RAB39B, HTR3C, SCAMP5, REEP3, ACADSB, ADM, KIF1A, BTD,
CALCA, CAT, CHD4, DAO, GABRA1, GABRA2, GABRA3, GHR, GSTP1, GZMB, HTN1, HTR1B, HTR1D, IGF2, IGFBP3, IL1RN, IL2, IL13, IL15, INPP1, KCNMA1, MCC, MTF1, NTF3, NTF4,
NR4A2, CNTN3, PLAUR, PRF1, PRLR, SCN7A, SLC6A8, STATH, TCN2, TF, XDH, XPC, LZTR1, MBD4, RNF8, CUL7, POU6F2, ZNF292, ASTN2, RAB11FIP5, AGO1, DLL1, SLC40A1, FBXO40, UPB1,
MBD3, KMT2E, WDFY4, COP1, KAT8, GPR155, JAKMIP1, PLD5, ZNF713, MIR106B, MIR23A

Score 0.1 to 0.3 (213):
AUTS2, PIANP, FOXP1, SCN2A, CTNND2, CDKL5, STS, MED12, ANKRD11, EHMT1, AKT1, CREBBP, GABRD, GTF2I, PIK3CA, RAC1, SLC1A2, STXBP1, BCKDK, RAI1, UPF3B, ATRX, CACNA1A, ELN, EP300,
GABRB2, GABRG2, LIMK1, OPHN1, PAH, SCN1A, SCN8A, SOX2, HNF1B, CLIP2, SLC9A6, IQSEC2, SATB2, CYFIP2, TRIM33, CHD7, HDAC8, DHDDS, MACROD2-AS1, AARS1, ALDH1A3, ARSD, ARVCF, RERE, ATP6V1A,
BRCA2, CACNA1B, CAMK2G, CHRNA1, CLTC, COL4A2, COL6A1, DNM1, EEF1A2, ERBB4, ERG, BPTF, FBN1, FER, FGF12, FGF14, FGFR1, FLG, GAMT, GATM, GJA5, GJA8, GJB2, GP1BB, GRIN2D,
GUCY1A2, KCNA2, KCNB1, LHX1, MEIS2, KMT2A, MSNP1, MT-CO1, MT-CO2, MT-CO3, MT-ND1, MT-ND4, MT-ND5, MT-ND6, MT-TF, MT-TH, MT-TL1, MT-TQ, MT-TS1, MT-TS2, MT-TW, NAGA, NAGLU, NDP, NELL1,
NHS, NONO, OTX2, PC, PDE4D, PKP2, POLG, PPL, PPP3CA, PRKAR1A, RAD21, REV3L, RFC2, RREB1, RYR1, SCN3A, SDHB, SDHC, SDHD, SIM1, SKI, SLC22A3, SOX3, SOX11, TBX1,
TCF20, TRPS1, HIRA, UFD1, YWHAG, PCGF2, ZBTB16, ALMS1, ALDH5A1, AP3B2, SMC1A, FOXN1, KCNAB2, HESX1, SYNJ1, BAZ1B, SMC3, LIPG, PIGL, RPH3AL, GTF2IRD1, SEC24C, SEMA3E, HDAC4, ARNT2,
SLC23A2, SEC23B, MAN1B1, CNKSR2, TRAK1, DHX30, PLXND1, SYNE2, SZT2, MED13L, GSPT2, NIPBL, SIN3A, SH2B1, PARS2, NECAP1, TBL2, FAM135B, RLIM, ACTL6B, WWOX, TMCO1, DYM, CDKAL1, PHIP,
SETD5, SLC35C1, SLC22A15, YEATS2, FMN2, PRR12, NUFIP2, PRDM16, ARV1, PCDH15, GNPTAB, GALNT14, SRD5A3, ALG13, UBA5, RASSF5, TRAF7, NAV3, DNER, TMEM132B, SORCS1, NUS1, PARD3B, PROKR2, IRAK1BP1,
ZNF827, FLCN, SLC39A11, SDK1, SLC13A5, LAMA1, CCDST, HCN1, PKMP1, KLLN, AUTS1, SLC44A3-AS1, SCN1A-AS1

Score below 0.1, mostly text-mined (638):
CD38, CYFIP1, APP, DNTT, HTC2, MUL1, CBLL2, IL17A, TNF, DYRK1A, MTOR, FMR1, MBD1, MRC1, NOS1, PVALB, VDR, ARID1B, ADORA2A, APOE, CARS1, DBH, GABRG3, GRPR, MTR,
SMARCA1, SMS, SYN1, NLGN4Y, NCS1, PCDH19, ZNF804A, RSS, FMR1-IT1, LOC110806262, DDC, DLG4, DRD4, GFAP, GRM5, HOXB1, NCAM1, SLC18A1, YWHAE, RAPGEF4, GRIP1, TBR1, RBM45, ARX, ACTB,
ACAN, AMPD1, ANK3, APRT, ATP2B2, CACNA1D, CDH13, CHAT, CNR2, DLD, DLG3, DLX5, DLX6, DNMT1, DPP4, DRD2, EPHB2, ESR2, FAAH, GAD2, GLUL, GRIK4, HTT, HLA-B, HLA-DPB1,
HLA-G, HTR2C, MEF2A, MFAP1, MFGE8, MTRR, NCAM2, NDN, NRAS, OPRM1, PAFAH1B1, PIK3CB, PIK3CD, MAPK1, PTPRZ1, RIT2, CLIP1, CCL2, SLC12A2, SMARCA4, SNAP25, SOAT1, TAC1, TCF4, TP53,
TPH1, TRIO, VIPR2, WASF1, TOP3B, CLOCK, ARHGAP32, RIMS3, ABCB6, GPHN, PHB2, ZBTB20, IL1RAPL2, PCLO, IL22, CC2D1A, FAM120C, AMBRA1, MBD5, NLGN2, CELF6, CEP290, KATNAL2, CAPS2, NIPA1,
LRFN5, HEPACAM, CADM2, NEGR1, MIR137, PTLS, ABCA3, ABO, ACACA, ACHE, ACP1, ADARB1, ADCY1, AGER, AGRP, AGT, AGTR2, ALB, ALDH2, AMY1A, AMY1B, AMY1C, ANK1, ANK2, APBA2,
AREG, BMAL1, ASL, ASTN1, ATD, AVPR2, ADGRB3, TNFRSF17, OPN1SW, BMPR2, BST1, C5, DAGLA, CACNB2, CALB1, CALB2, CAST, CASP3, SERPINH1, CBS, CD5L, CD40LG, CD69, CDH7, CDH8,
CDH11, CDH15, CDK5, CECR, CHRM3, CLK2, CNTF, CRP, CS, CSF2, CTLA4, CTNNB1, CTSB, CTSD, CUX1, CYP1B1, CYP2D6, CYP11B1, CYP21A2, DAB2, DECR1, DMD, DNASE1L3, DYNC1H1, DNMT3A,
DPP6, DPYSL2, DSCAM, EBF1, EIF4EBP2, ELAVL2, ELK3, ENO2, EPS8, EZH2, F2RL1, FABP7, ACSL4, FAP, FGFR2, FLT4, FOLH1, FOLR1, FOSL2, XRCC6, GABPA, GABRG1, GATA4, GCG, GDNF,
GEM, GH1, GLDC, GLP1R, GLRA2, GLRB, GLS, GMDS, GOT2, GPR35, GPR37, GRIA2, GRID2, GRIK1, GRIN1, GRM1, GRM7, GRP, GSK3B, GUK1, H1-4, H2AZ1, HCCS, HFE, HGF,
NRG1, UBE2K, HLA-DOA, HLA-DPA1, HMGN1, HOXD@, HP, HPD, HTR1A, HTR4, HTR7, TNC, IL1B, CXCL8, IL9, IL16, IL18, INSR, ITGA6, ITGAV, ITIH3, KCNJ1, KCNJ10, KCNQ2, KIR2DS1,
KIR3DL1, KRT7, L1CAM, LAMC2, LEPR, LMX1B, LTA, MAFD2, MAP2, MBP, MEST, MMP9, MOV10, MT1A, MT3, MTHFD1, NDUFA5, NEDD4, NEUROG1, NFE2L2, NFIC, NFKBIL1, NOTCH1, NPY, NPTX2,
NPY1R, NPY5R, NTS, NUP98, OCRL, OGG1, OMG, OTX1, PCSK6, PAX3, PCDH9, PENK, PIGH, PLP1, PPARD, PPARG, PPP2R5D, MAPK7, PRODH, PSD, PTPRF, PURA, RAB3A, RARA, RASGRF1,
OPN1LW, REN, UPF1, RFC1, RORC, RYR2, RYR3, S100B, CCL17, CCL22, CXCL5, SDC2, SHMT1, SHMT2, SLC1A1, SLC6A3, SLC12A3, SMARCA2, SNCB, SNCG, SNRNP70, SOD1, SOD2, SOS1, SP1,
SRC, SRY, SST, SSTR5, STAT3, SYN2, SYP, TAL1, TERF1, TERT, TG, TGFB1, TH, THBS1, THRA, TLL1, TSPAN4, TPTE, TRH, TRPC6, TXN, UCP3, UROD, WT1, XPO1,
MKRN3, LRP8, PXDN, FZD3, SEM1, GLRA3, RASSF7, AKAP1, BAS, DGCR6, USP9X, H4C9, H4C1, H4C4, H4C6, H4C12, H4C11, H4C3, H4C8, H4C2, H4C5, H4C13, H4C14, GNPAT, CUL3,
CNTNAP1, DENR, CASK, KLF7, EIF3A, MPDZ, BANF1, CCN6, NR1I2, AP1S2, CACNA1G, PKD2L1, ARTN, ARHGEF2, XPR1, CYTH1, TRIP12, TAOK2, LHX2, ADIPOQ, ABCG2, HOMER1, MAGED1, MACROH2A1, BMS1,
PTDSS1, RNF40, SETDB1, RBM8A, SLC12A6, AKT3, RANBP9, TSPAN32, SPRY3, AKAP8, BCAS2, AKR1A1, SEMA3A, ATP8A1, DEAF1, KAT5, GNB5, CHL1, LYVE1, EHD1, RAB40B, SLC27A4, SLC27A3, SPACA9, ZNF277,
PTENP1, DCTN3, CHP1, DLGAP4, NTNG1, FAN1, NT5C2, MAST1, WDFY3, MYT1L, SETD1B, KDM4C, POGZ, PHF8, DIP2A, ARHGEF9, MCF2L, CUX2, SYNM, CRTC1, SLC35A3, MAPK8IP2, PSD4, SH3BP4, SHC2,
PART1, PLEKHG3, SETBP1, GREM1, COPG2, AKAP8L, ACAD8, AGO2, CNTN6, DESI1, MCTS1, SETD2, PYCARD, CTNNA3, STRN4, MYL11, VSX1, NT5C, IL21R, TAS2R3, TAS2R1, FOXP3, WAC, SPG21, VCX3A,
SCLY, ADA2, IL17D, H2BC12L, DCUN1D1, TREM2, GNB1L, LRRN3, HYDIN, RPP25, TESC, SLC52A1, QRSL1, LSG1, ZNF407, WDR11, PAG1, EAF2, CMAS, MYDGF, PCDHB4, NSMCE3, ANKH, CTNNBL1, RETN,
SLC2A4RG, SPHK2, CELF4, ANKS1B, CHPT1, PCBP4, SENP7, AS3MT, SLC12A5, MRTFB, LRFN2, PREX1, TSHZ3, VPS18, LRRC4C, ZNF410, IL21, PPCDC, RIC8A, CLSTN2, TOR3A, SIL1, WNK3, VKORC1, CUEDC2,
MLPH, FA2H, CARS2, SH3TC2, MCPH1, CPED1, SRCIN1, SPX, STMN4, NDEL1, DIAPH3, NETO1, PCDH11Y, ODAD4, FAM107B, FERMT3, CTTNBP2, PPP1R1B, ATP13A4, RNF135, MEGF10, SRRM4, TMEM185A, KIRREL3, NTNG2,
EBPL, H2BC12, RHOT2, UBXN11, CHURC1, SNX29, HTR7P1, SYTL4, CEP41, PGLYRP2, MBD6, TUBGCP5, OMA1, TADA1, H4C16, AGBL1, DUSP15, XIRP2, CNTNAP5, FAM43A, NOBOX, DOCK11, RPS10P2, SIK1, COMMD1,
ZNF385B, UPP2, ABCA13, VPS13B, LINGO2, SLC35G1, DNAAF4, ZNF778, FBXO15, ATOH7, FOXK1, IL27, KCTD13, HCA1, ARSI, FCRL6, DNAAF3, CHDS3, NOTCH2NLA, MIR137HG, ARLN, MIR124-1, BDNF-AS, H4C15, MIR486-1,
ZNF674, MIR557, ZGLP1, ADHD6, SYNSTH, LINC01672, DEL11P13, NOTCH2NLC, NOTCH2NLB, THRIL, LOC102724334, SKAP1-AS2, STIN2-VNTR
